neurofibromatosis
Homo sapiens, GenCC gene-disease validity submissions

Identifier: MONDO:0021061

Genes (1):
- CABIN1 (calcineurin binding protein 1): limited (autosomal dominant, Ambry Genetics)
